Organism: Homo sapiens
Source: miEAA, HMDD precursor

microRNAs (1):
hsa-mir-25

microRNA set: Meningitis, Pneumococcal
